plant-type cell wall assembly
Arabidopsis thaliana, Gene Ontology annotations

The aggregation, arrangement and bonding together of a set of components to form a cellulose- and pectin-containing cell wall.

Identifier: GO:0071668
Parent terms: is a plant-type cell wall organization; is a cell wall assembly; part of plant-type cell wall biogenesis
Child terms with annotated genes: cellulose microfibril organization (12); Casparian strip assembly (4)
Aspect: biological process
Evidence codes: IBA biological aspect of ancestor; IMP mutant phenotype

Genes annotated directly (5):
- AT3G57280 (Transmembrane proteins 14C): acts upstream of or within, IMP PMID:25646734
- eEF-1Bb1 (translation elongation factor EF1B/ribosomal protein S6 family protein): acts upstream of or within, IMP PMID:22272350
- GATL5 (galacturonosyltransferase 5): acts upstream of or within, IMP PMID:24092888 | involved in, IBA
- GATL6 (galacturonosyltransferase 6): involved in, IBA
- GATL7 (galacturonosyltransferase-like 7): involved in, IBA

Further genes annotated to more specific terms (16):
- COBL5 (COBRA-like protein 5 precursor)
- AT2G16385 (aspartate carbamoyltransferase)
- RIC4 (ROP-interactive CRIB motif-containing protein 4)
- GSO2 (Leucine-rich repeat transmembrane protein kinase)
- COBL2 (COBRA-like protein 2 precursor)
- CSI1 (binding protein)
- COBL6 (COBRA-like protein 6 precursor)
- IRX6 (COBRA-like extracellular glycosyl-phosphatidyl inositol-anchored protein family)
- GSO1 (Leucine-rich repeat transmembrane protein kinase)
- COB (COBRA-like extracellular glycosyl-phosphatidyl inositol-anchored protein family)
- RIC1 (ROP-interactive CRIB motif-containing protein 1)
- KOB1 (elongation defective 1 protein / ELD1 protein)
- PRL1 (pleiotropic regulatory locus 1)
- COBL1 (COBRA-like protein 1 precursor)
- FRA1 (P-loop containing nucleoside triphosphate hydrolases superfamily protein)
- AT4G34600 (uncharacterized protein)
